Organism: Canis lupus familiaris
Source: Gene Ontology annotations
Aspect: molecular function
Evidence codes: IEA electronic annotation

Genes annotated directly: enables, IEA (4):
POLR1A, POLR1B, POLR3A, POLR3B

GO term: DNA/RNA hybrid binding
Binding to a RNA/DNA hybrid.
Identifier: GO:0071667
Synonyms: RNA/DNA hybrid binding
Parent terms: is a nucleic acid binding
